Organism: Homo sapiens
Source: DSigDB
Evidence: kinase inhibitor profiling, LINCS panel

Targets (125):
- ABL1 (ABL proto-oncogene 1, non-receptor tyrosine kinase): 1.8% of control activity at 10uM; 0.4% of control activity at 10uM; 0.1% of control activity at 10uM; 1.6% of control activity at 10uM
- ALK (ALK receptor tyrosine kinase): 7.9% of control activity at 10uM
- AURKC (aurora kinase C): 11.0% of control activity at 10uM
- AXL (AXL receptor tyrosine kinase): 2.6% of control activity at 10uM
- BLK (BLK proto-oncogene, Src family tyrosine kinase): 0.7% of control activity at 10uM
- CDK13 (cyclin dependent kinase 13): 6.2% of control activity at 10uM
- CDK14 (cyclin dependent kinase 14): 7.0% of control activity at 10uM
- CDK15 (cyclin dependent kinase 15): 3.1% of control activity at 10uM
- CDK16 (cyclin dependent kinase 16): 2.3% of control activity at 10uM
- CDK17 (cyclin dependent kinase 17): 7.2% of control activity at 10uM
- CDK18 (cyclin dependent kinase 18): 3.8% of control activity at 10uM
- CDK2 (cyclin dependent kinase 2): 1.2% of control activity at 10uM
- CDK3 (cyclin dependent kinase 3): 2.6% of control activity at 10uM
- CDK4 (cyclin dependent kinase 4): 0.4% of control activity at 10uM; 0.3% of control activity at 10uM
- CDK5 (cyclin dependent kinase 5): 0.1% of control activity at 10uM
- CDK7 (cyclin dependent kinase 7): 0.1% of control activity at 10uM
- CDK9 (cyclin dependent kinase 9): 15.0% of control activity at 10uM
- CILK1 (ciliogenesis associated kinase 1): 15.0% of control activity at 10uM
- CLK1 (CDC like kinase 1): 0.5% of control activity at 10uM
- CLK2 (CDC like kinase 2): 2.0% of control activity at 10uM
- CLK4 (CDC like kinase 4): 0.3% of control activity at 10uM
- CSNK1A1 (casein kinase 1 alpha 1): 2.0% of control activity at 10uM
- CSNK1A1L (casein kinase 1 alpha 1 like): 15.0% of control activity at 10uM
- CSNK1D (casein kinase 1 delta): 14.0% of control activity at 10uM
- CSNK1E (casein kinase 1 epsilon): 3.2% of control activity at 10uM
- CSNK1G1 (casein kinase 1 gamma 1): 10.0% of control activity at 10uM
- CSNK1G2 (casein kinase 1 gamma 2): 0.3% of control activity at 10uM
- CSNK1G3 (casein kinase 1 gamma 3): 0.9% of control activity at 10uM
- CSNK2A1 (casein kinase 2 alpha 1): 1.8% of control activity at 10uM
- CSNK2A2 (casein kinase 2 alpha 2): 0.7% of control activity at 10uM
- DAPK1 (death associated protein kinase 1): 12.0% of control activity at 10uM
- DAPK3 (death associated protein kinase 3): 9.0% of control activity at 10uM
- DCLK1 (doublecortin like kinase 1): 9.6% of control activity at 10uM
- DYRK1A (dual specificity tyrosine phosphorylation regulated kinase 1A): 3.5% of control activity at 10uM
- DYRK1B (dual specificity tyrosine phosphorylation regulated kinase 1B): 14.0% of control activity at 10uM
- EGFR (epidermal growth factor receptor): 14.0% of control activity at 10uM
- EPHA1 (EPH receptor A1): 13.0% of control activity at 10uM
- EPHA3 (EPH receptor A3): 14.0% of control activity at 10uM
- EPHB1 (EPH receptor B1): 15.0% of control activity at 10uM
- FGR (FGR proto-oncogene, Src family tyrosine kinase): 9.1% of control activity at 10uM
- FLT3 (fms related receptor tyrosine kinase 3): 1.0% of control activity at 10uM; 13.0% of control activity at 10uM; 1.8% of control activity at 10uM; 1.6% of control activity at 10uM
- FYN (FYN proto-oncogene, Src family tyrosine kinase): 11.0% of control activity at 10uM
- GRK1 (G protein-coupled receptor kinase 1): 11.0% of control activity at 10uM
- GRK7 (G protein-coupled receptor kinase 7): 2.0% of control activity at 10uM
- HASPIN (histone H3 associated protein kinase): 0.9% of control activity at 10uM
- HCK (HCK proto-oncogene, Src family tyrosine kinase): 0.8% of control activity at 10uM
- HIPK1 (homeodomain interacting protein kinase 1): 5.8% of control activity at 10uM
- HIPK2 (homeodomain interacting protein kinase 2): 1.6% of control activity at 10uM
- HIPK3 (homeodomain interacting protein kinase 3): 3.0% of control activity at 10uM
- HIPK4 (homeodomain interacting protein kinase 4): 2.3% of control activity at 10uM
- IRAK1 (interleukin 1 receptor associated kinase 1): 6.5% of control activity at 10uM
- IRAK4 (interleukin 1 receptor associated kinase 4): 9.8% of control activity at 10uM
- JAK2 (Janus kinase 2): 14.0% of control activity at 10uM
- KIT (KIT proto-oncogene, receptor tyrosine kinase): 8.2% of control activity at 10uM; 4.1% of control activity at 10uM; 15.0% of control activity at 10uM
- LATS2 (large tumor suppressor kinase 2): 5.0% of control activity at 10uM
- LCK (LCK proto-oncogene, Src family tyrosine kinase): 2.1% of control activity at 10uM
- MAP2K5 (mitogen-activated protein kinase kinase 5): 0.2% of control activity at 10uM
- MAP3K11 (mitogen-activated protein kinase kinase kinase 11): 15.0% of control activity at 10uM
- MAP3K2 (mitogen-activated protein kinase kinase kinase 2): 1.6% of control activity at 10uM
- MAP3K3 (mitogen-activated protein kinase kinase kinase 3): 4.8% of control activity at 10uM
- MAP3K7 (mitogen-activated protein kinase kinase kinase 7): 13.0% of control activity at 10uM
- MAP3K9 (mitogen-activated protein kinase kinase kinase 9): 9.6% of control activity at 10uM
- MAP4K1 (mitogen-activated protein kinase kinase kinase kinase 1): 14.0% of control activity at 10uM
- MAP4K2 (mitogen-activated protein kinase kinase kinase kinase 2): 2.4% of control activity at 10uM
- MAPK1 (mitogen-activated protein kinase 1): 13.0% of control activity at 10uM
- MAPK15 (mitogen-activated protein kinase 15): 0.2% of control activity at 10uM
- MAPK3 (mitogen-activated protein kinase 3): 15.0% of control activity at 10uM
- MAPK4 (mitogen-activated protein kinase 4): 2.7% of control activity at 10uM
- MAPK6 (mitogen-activated protein kinase 6): 0.9% of control activity at 10uM
- MAPK7 (mitogen-activated protein kinase 7): 12.0% of control activity at 10uM
- MARK3 (microtubule affinity regulating kinase 3): 13.0% of control activity at 10uM
- MATK (megakaryocyte-associated tyrosine kinase): 12.0% of control activity at 10uM
- MELK (maternal embryonic leucine zipper kinase): 9.4% of control activity at 10uM
- MERTK (MER proto-oncogene, tyrosine kinase): 1.4% of control activity at 10uM
- MINK1 (misshapen like kinase 1): 14.0% of control activity at 10uM
- NTRK1 (neurotrophic receptor tyrosine kinase 1): 2.4% of control activity at 10uM
- NTRK2 (neurotrophic receptor tyrosine kinase 2): 0.6% of control activity at 10uM
- NTRK3 (neurotrophic receptor tyrosine kinase 3): 6.3% of control activity at 10uM
- NUAK1 (NUAK family kinase 1): 9.0% of control activity at 10uM
- NUAK2 (NUAK family kinase 2): 1.4% of control activity at 10uM
- PAK2 (p21 (RAC1) activated kinase 2): 9.1% of control activity at 10uM
- PAK3 (p21 (RAC1) activated kinase 3): 3.2% of control activity at 10uM
- PAK4 (p21 (RAC1) activated kinase 4): 1.8% of control activity at 10uM
- PAK5 (p21 (RAC1) activated kinase 5): 0.4% of control activity at 10uM
- PAK6 (p21 (RAC1) activated kinase 6): 2.0% of control activity at 10uM
- PDGFRB (platelet derived growth factor receptor beta): 1.6% of control activity at 10uM
- PHKG1 (phosphorylase kinase catalytic subunit gamma 1): 12.0% of control activity at 10uM
- PIM2 (Pim-2 proto-oncogene, serine/threonine kinase): 1.2% of control activity at 10uM
- PIM3 (Pim-3 proto-oncogene, serine/threonine kinase): 0.7% of control activity at 10uM
- PIP5K1C (phosphatidylinositol-4-phosphate 5-kinase type 1 gamma): 4.6% of control activity at 10uM
- PKN1 (protein kinase N1): 9.4% of control activity at 10uM
- PLK1 (polo like kinase 1): 14.0% of control activity at 10uM
- PRKCD (protein kinase C delta): 12.0% of control activity at 10uM
- PRKCH (protein kinase C eta): 6.6% of control activity at 10uM
- RET (ret proto-oncogene): 11.0% of control activity at 10uM
- ROCK1 (Rho associated coiled-coil containing protein kinase 1): 5.7% of control activity at 10uM
- ROCK2 (Rho associated coiled-coil containing protein kinase 2): 1.8% of control activity at 10uM
- RPS6KA1 (ribosomal protein S6 kinase A1): 6.6% of control activity at 10uM
- RPS6KA2 (ribosomal protein S6 kinase A2): 4.9% of control activity at 10uM
- RPS6KA3 (ribosomal protein S6 kinase A3): 1.6% of control activity at 10uM
- RPS6KA6 (ribosomal protein S6 kinase A6): 4.8% of control activity at 10uM
- SBK1 (SH3 domain binding kinase 1): 2.2% of control activity at 10uM
- SGK1 (serum/glucocorticoid regulated kinase 1): 9.7% of control activity at 10uM
- SIK1 (salt inducible kinase 1): 9.7% of control activity at 10uM
- SLC12A7 (solute carrier family 12 member 7): 1.2% of control activity at 10uM
- SLK (STE20 like kinase): 0.1% of control activity at 10uM
- SRC (SRC proto-oncogene, non-receptor tyrosine kinase): 0.1% of control activity at 10uM
- STK10 (serine/threonine kinase 10): 0.5% of control activity at 10uM
- STK17A (serine/threonine kinase 17a): 15.0% of control activity at 10uM
- STK17B (serine/threonine kinase 17b): 5.7% of control activity at 10uM
- STK26 (serine/threonine kinase 26): 12.0% of control activity at 10uM
- STK32A (serine/threonine kinase 32A): 3.0% of control activity at 10uM
- STK32B (serine/threonine kinase 32B): 4.8% of control activity at 10uM
- STK33 (serine/threonine kinase 33): 4.7% of control activity at 10uM
- STK38 (serine/threonine kinase 38): 13.0% of control activity at 10uM
- TAOK1 (TAO kinase 1): 1.4% of control activity at 10uM
- TAOK2 (TAO kinase 2): 5.7% of control activity at 10uM
- TAOK3 (TAO kinase 3): 12.0% of control activity at 10uM
- TXK (TXK tyrosine kinase): 14.0% of control activity at 10uM
- TYK2 (tyrosine kinase 2): 6.4% of control activity at 10uM
- ULK1 (unc-51 like autophagy activating kinase 1): 0.3% of control activity at 10uM
- ULK2 (unc-51 like autophagy activating kinase 2): 0.2% of control activity at 10uM
- ULK3 (unc-51 like kinase 3): 1.9% of control activity at 10uM
- WNK3 (WNK lysine deficient protein kinase 3): 4.9% of control activity at 10uM
- YES1 (YES proto-oncogene 1, Src family tyrosine kinase): 8.4% of control activity at 10uM

Compound: CGP74514A
